heterochromatin organization
Mus musculus, Gene Ontology annotations

Any process that results in the specification, formation or maintenance of the physical structure of eukaryotic heterochromatin, a compact and highly condensed form of chromatin.

Identifier: GO:0070828
Synonyms: heterochromatin organisation
Parent terms: is a chromatin organization
Child terms with annotated genes: heterochromatin formation (168); heterochromatin boundary formation (2)
Aspect: biological process
Evidence codes: IBA biological aspect of ancestor; IEA electronic annotation; IMP mutant phenotype; ISO sequence orthology; ISS sequence or structural similarity

Genes annotated directly (12):
- Cbx5 (chromobox 5): involved in, IEA; ISO
- Dmrtc2 (doublesex and mab-3 related transcription factor like family C2): acts upstream of or within, IMP PMID:17447844
- Hp1bp3 (heterochromatin protein 1, binding protein 3): involved in, ISS; IBA; IEA; ISO
- Loxl2 (lysyl oxidase-like 2): involved in, ISS; IEA; ISO
- Mecom (MDS1 and EVI1 complex locus): involved in, IMP PMID:22939622; IEA
- Mthfr (methylenetetrahydrofolate reductase): acts upstream of, ISO
- Prdm16 (PR domain containing 16): involved in, IMP PMID:22939622; IEA
- Setd7 (SET domain containing (lysine methyltransferase) 7): acts upstream of or within, IMP PMID:23509280; ISO PMID:23509280 | involved in, IBA; IEA
- Setdb1 (SET domain, bifurcated 1): involved in, IBA; ISO
- Setdb2 (SET domain, bifurcated 2): involved in, IBA
- Snai1 (snail family zinc finger 1): involved in, IMP PMID:24239292
- Suv39h1 (suppressor of variegation 3-9 1): involved in, IEA; ISO

Further genes annotated to more specific terms (165):
Zfp512, Tasor, Tex15, Tnrc18, Dnmt3l, Sirt6, H2al1j, Hnrnpk, Fkbp6, Mbd3l1, H2ac7, Pphln1, Sirt1, H1f9, H2ac15, Spty2d1, Nrde2, Smarcad1, H2ax, Tdrd1, Mbd3, Scmh1, Bahd1, Znfx1, Pcgf3,
Sin3a, Ubr5, Dnmt3c, Kmt2d, Lbr, Baz2a, G2e3, Hat1, Morc2b, Kat8, Pcgf5, H2ac4, Dnmt3b, H2ac6, Lmnb2, Hnrnpu, Atf7ip, H2ab1, Dnmt3a, Hmgb1, H2ac8, Hm629797, Ppm1d, Tdrd9, Smyd5,
Bap1, Tdrd12, Sirt2, H2ac13, Morc2a, Piwil1, Resf1, Lmnb1, Daxx, Mettl3, Macroh2a1, Suv39h2, Dot1l, H2ac25, Cdan1, Ehmt2, H2ac20, Zfp512b, Rrp8, Rif1, Cbx3, Kmt2b, H2al1b, Ehmt1, H2ac24,
H1f0, Firre, H2ab3, Ythdc1, Spocd1, Kmt5a, Ubtf, H2aj, Mecp2, Cbx8, Hdac1, Tnp1, Hdac2, H2al2a, Lrif1, Trim28, Trip12, Zfy2, Bcl6, Bend3, Mov10l1, H2al1k, Ubr2, Spin1, Mbd1,
H2az1, Rb1, Mis18a, Ctcf, Dicer1, H2ac10, Bmi1, Cenpv, Jarid2, Uhrf1, H2az2, Smarca4, H1f2, Hells, Macroh2a2, Prdm14, Rlim, Smarca5, Eed, Hdac3, Ezh2, Hdac8, Tdrd3, Mbd2, Kdm5a,
Mael, Smchd1, Ddx4, H2ac23, Rbm15, Arb2a, Ncor2, Baz2b, H2ac21, Cbx1, H2al1o, Morc1, Smarca1, Ezh1, Mphosph8, H2ac12, H2ac22, Cdyl, Gm52993, Smarca2, Lmna, Rbm15b, Hmga2, H2al1a, Hotair,
H2ap, L3mbtl1, Uty, Piwil4, Dnmt1, Spen, Tdrd5, Wdhd1, H2ab2, Suz12, H2ac11, Atrx, Rsf1, Brca1, Piwil2
